Organism: Homo sapiens
Source: Enrichr library Rummagene kinases
Set type: gene sets mined from supplementary tables of open-access papers
Resource: https://rummagene.com/

Genes (30):
- FOXP1 (forkhead box P1)
- ATP7A (ATPase copper transporting alpha)
- C7 (complement C7)
- TJP2 (tight junction protein 2)
- NFATC2 (nuclear factor of activated T cells 2)
- FANCD2 (FA complementation group D2)
- LYN (LYN proto-oncogene, Src family tyrosine kinase)
- SWAP70 (switching B cell complex subunit SWAP70)
- TUBB (tubulin beta class I)
- ZBTB16 (zinc finger and BTB domain containing 16)
- LIG4 (DNA ligase 4)
- AP1G1 (adaptor related protein complex 1 subunit gamma 1)
- SYK (spleen associated tyrosine kinase)
- SOCS5 (suppressor of cytokine signaling 5)
- PPARGC1B (PPARG coactivator 1 beta)
- IL18R1 (interleukin 18 receptor 1)
- ATP11C (ATPase phospholipid transporting 11C (ATP11C blood group))
- DROSHA (drosha ribonuclease III)
- SATB1 (SATB homeobox 1)
- MSH6 (mutS homolog 6)
- PRDM16 (PR/SET domain 16)
- C6 (complement C6)
- ZEB1 (zinc finger E-box binding homeobox 1)
- ARID4A (AT-rich interaction domain 4A)
- ZMIZ1 (zinc finger MIZ-type containing 1)
- SPINK5 (serine peptidase inhibitor Kazal type 5)
- APLF (aprataxin and PNKP like factor)
- GNL1 (G protein nucleolar 1)
- PRKCQ (protein kinase C theta)
- LRIF1 (ligand dependent nuclear receptor interacting factor 1)

Set: PMC6262310-Table 4.XLSX-miR-2311-TGFBR2 TGFBR2
Study: PMC6262310
